Organism: Caenorhabditis elegans
Source: WormEnrichr library GO Biological Process AutoRIF Predicted zscore
Set type: genes predicted for the term from their co-expression with genes already linked to it

Genes (160):
hcp-6, npp-4, T05H10.4, rfc-3, rict-1, mbk-2, C02F5.13, dyrb-1, baz-2, mes-4, cyb-1, clec-212, Y37E11AM.2, T20F5.6, swsn-4, D2030.8, xpo-1, rbr-2, D1007.4, lsd-1, jhdm-1, capg-1, cogc-8, rfc-1, orc-2,
ceh-21, glb-26, unc-61, F36D3.1, phf-10, sas-5, wapl-1, K05C4.7, pig-1, F54D5.5, F26F4.5, npp-10, hrpf-2, taf-10, C41D11.3, brf-1, T23F2.5, lido-9, rtfo-1, pap-1, zen-4, swsn-7, ccar-1, mbtr-1, bcl-7,
T02E1.2, npp-8, cks-1, K04G7.1, ada-2, mcm-10, rad-54.L2, brc-1, lin-37, ceh-38, hel-1, ccep-97, dpff-1, vps-72, pola-1, epc-1, cdl-1, tam-1, let-418, C25A1.1, otub-4, mrg-1, dcap-2, ctr-9, C05C8.5,
F10E9.3, citk-1, isw-1, wnk-1, pqe-1, daf-18, snpn-1, nyn-2, Y87G2A.18, H14E04.4, nrd-1, panl-3, ubr-5, ZC53.1, ztf-8, wrm-1, C09E7.4, kle-2, lsy-22, lin-65, eak-7, spat-3, ani-1, lex-1, dpy-28,
lsy-12, swsn-1, ash-2, bet-2, T07F8.4, pal-1, gon-4, pqn-51, hrpa-1, pbrm-1, B0205.1, emb-5, R05F9.9, kbp-1, pcmd-1, sup-17, chd-1, aho-3, rsp-4, lin-54, asd-1, cyk-4, sld-5, rif-1.1, ceh-39,
smk-1, bltp-2, sur-6, csb-1, cdt-1, lsy-2, C09G4.4, dscc-1, sur-2, fox-1, pqn-21, F52D10.2, scc-1, C06E1.1, top-1, ztf-18, hlh-2, athp-2, efl-1, F53H1.4, spr-5, set-25, ctf-4, C23H3.5, fcd-2,
pen-2, ekl-4, prp-40, gei-6, jmjd-2, tres-1, htz-1, F59E12.9, lag-1, nfya-1

Set: protein polyubiquitination (GO:0000209)
